Organism: Candida albicans SC5314
Source: Gene Ontology annotations
Aspect: biological process
Evidence codes: IEA electronic annotation

Genes annotated directly (1):
- RTT109 (H3 histone acetyltransferase): acts upstream of or within, IEA

GO term: DNA replication-dependent chromatin disassembly
The disruption of nucleosomes during DNA replication to allow the replication machinery to access the DNA.
Identifier: GO:0140889
Parent terms: is a chromatin organization
